Gene list: GOBP_REGULATION_OF_PHOSPHOLIPID_BIOSYNTHETIC_PROCESS
Species: Homo sapiens
Database: MSigDB 2026.2.Hs, GO biological process
Description: regulation of phospholipid biosynthetic process
Exact source: GO:0071071

Members (20):
- HTR2B (5-hydroxytryptamine receptor 2B)
- RAB38 (RAB38, member RAS oncogene family)
- LPIN1 (lipin 1)
- MIR30C1 (microRNA 30c-1)
- SCP2 (sterol carrier protein 2)
- XBP1 (X-box binding protein 1)
- DGKH (diacylglycerol kinase eta)
- PLCH2 (phospholipase C eta 2)
- ABCA2 (ATP binding cassette subfamily A member 2)
- HTR2A (5-hydroxytryptamine receptor 2A)
- HTR2C (5-hydroxytryptamine receptor 2C)
- FABP3 (fatty acid binding protein 3)
- CAPN2 (calpain 2)
- PITPNM2 (phosphatidylinositol transfer protein membrane associated 2)
- PITPNM1 (phosphatidylinositol transfer protein membrane associated 1)
- ACSL3 (acyl-CoA synthetase long chain family member 3)
- PDGFA (platelet derived growth factor subunit A)
- NR1H4 (nuclear receptor subfamily 1 group H member 4)
- PDGFB (platelet derived growth factor subunit B)
- CHP1 (calcineurin like EF-hand protein 1)
